phosphatidylinositol-3,4-bisphosphate 4-phosphatase activity
Canis lupus familiaris, Gene Ontology annotations

Catalysis of the reaction: 1-phosphatidyl-1D-myo-inositol 3,4-bisphosphate + H2O = 1-phosphatidyl-1D-myo-inositol 3-phosphate + phosphate.

Identifier: GO:0016316
Parent terms: is a phosphatidylinositol phosphate 4-phosphatase activity; is a phosphatidylinositol-3,4-bisphosphate phosphatase activity
Aspect: molecular function
Evidence codes: IBA biological aspect of ancestor; IEA electronic annotation

Genes annotated directly (2):
- INPP4B (inositol polyphosphate-4-phosphatase type II B): enables, IEA
- INPP4A (inositol polyphosphate-4-phosphatase type I A): enables, IEA; IBA
